Disease: Hemolysis (disorder)
Species: Homo sapiens
Database: DisGeNET, curated associations
UMLS: C0019054
Class: Pathologic Function

Associated genes (6):
- ATP7A (ATPase copper transporting alpha): score 0.30; CTD; 1 papers
- G6PD (glucose-6-phosphate dehydrogenase): score 0.30; CTD; 2 papers
- HMOX1 (heme oxygenase 1): score 0.30; CTD; 1 papers
- HP (haptoglobin): score 0.30; CTD; 1 papers
- SOD1 (superoxide dismutase 1): score 0.30; CTD; 1 papers
- SLC40A1 (solute carrier family 40 member 1): score 0.30; CTD; 1 papers
